abnormal foam cell morphology
Mus musculus, Mouse Genome Informatics, Mammalian Phenotype annotations of single-gene genotypes

any structural anomaly of a cell with a vacuolated appearance due to abnormal deposition and retention of lipoproteins, and typically seen in atherolosclerotic lesions, as well as other conditions, and derived from or related to the group of cells having the ability to take up and sequester inert particles and vital dyes, including macrophages and macrophage precursors, specialized endothelial cells lining the sinusoids of the liver, spleen, and bone marrow, and macrophages of lymphatic tissue and fibroblasts of bone marrow

Identifier: MP:0009840
Parent terms: is a abnormal cell morphology
Child terms with annotated genes: abnormal germ cell morphology (955); abnormal macrophage derived foam cell morphology (9); foam cell reticulosis (9)
Further genes annotated only to more specific terms: 963

Genes whose perturbation gives this phenotype (2):
- Ids (iduronate 2-sulfatase): Ids<tm1Dkji>/Y PMID:20652491
- Idua (iduronidase, alpha-L): Idua<tm1.1Kmke>/Idua<tm1.1Kmke> PMID:19751987
